Organism: Homo sapiens
Source: miEAA, miRTarBase mature

microRNAs (53):
hsa-miR-1224-5p, hsa-miR-1237-3p, hsa-miR-1248, hsa-miR-1304-5p, hsa-miR-130b-5p, hsa-miR-142-5p, hsa-miR-148a-5p, hsa-miR-22-5p, hsa-miR-335-5p, hsa-miR-33a-5p, hsa-miR-33b-5p, hsa-miR-340-5p, hsa-miR-3679-3p, hsa-miR-3691-3p, hsa-miR-375-3p, hsa-miR-3915, hsa-miR-4279, hsa-miR-4326, hsa-miR-4446-5p, hsa-miR-4464, hsa-miR-4659a-3p, hsa-miR-4659b-3p, hsa-miR-4666a-3p, hsa-miR-4689, hsa-miR-4691-5p,
hsa-miR-4729, hsa-miR-4748, hsa-miR-4751, hsa-miR-4753-3p, hsa-miR-4768-5p, hsa-miR-5004-5p, hsa-miR-5087, hsa-miR-548j-5p, hsa-miR-5584-3p, hsa-miR-5590-3p, hsa-miR-5700, hsa-miR-586, hsa-miR-627-3p, hsa-miR-6739-3p, hsa-miR-6783-5p, hsa-miR-6792-3p, hsa-miR-6809-3p, hsa-miR-6817-3p, hsa-miR-6833-3p, hsa-miR-6858-5p, hsa-miR-6868-3p, hsa-miR-6873-3p, hsa-miR-6887-3p, hsa-miR-7110-3p, hsa-miR-8055,
hsa-miR-8068, hsa-miR-942-5p, hsa-miR-98-5p

microRNA set: TNS1
